Organism: Mus musculus
Source: Alliance of Genome Resources curated wild-type expression
Aspect: anatomical structure

Genes expressed here (40):
- Aicda (activation-induced cytidine deaminase): (TS25, RNA in situ) PMID:23920106
- Apobec2 (apolipoprotein B mRNA editing enzyme, catalytic polypeptide 2): (TS25, RNA in situ) PMID:23920106
- Apobec3 (apolipoprotein B mRNA editing enzyme, catalytic polypeptide 3): (TS25, RNA in situ) PMID:23920106
- Bmp2 (bone morphogenetic protein 2): (TS25, RNA in situ) PMID:21905163; (TS25, RNA in situ)
- Cd24a (CD24a antigen): (TS25, RNA in situ) PMID:21905163; (TS25, RNA in situ)
- Crabp1 (cellular retinoic acid binding protein I): (TS25, RNA in situ) PMID:21905163; (TS25, RNA in situ)
- Dnmt1 (DNA methyltransferase 1): (TS26, RNA in situ)
- Dnmt3a (DNA methyltransferase 3A): (TS25, RNA in situ) PMID:21905163; (TS25, RNA in situ) PMID:23920106; 2 more
- Dnmt3b (DNA methyltransferase 3B): (TS25, RNA in situ) PMID:21905163; (TS25, RNA in situ) PMID:23920106; 1 more
- Ebf3 (early B cell factor 3): (TS25, RNA in situ) PMID:21905163; (TS25, RNA in situ)
- Fgf10 (fibroblast growth factor 10): (TS25, RNA in situ) PMID:21905163; (TS25, RNA in situ)
- Fzd7 (frizzled class receptor 7): (TS25, RNA in situ)
- Ilf3 (interleukin enhancer binding factor 3): (TS25, RNA in situ) PMID:21905163; (TS25, RNA in situ)
- Kdm1a (lysine (K)-specific demethylase 1A): (TS26, RNA in situ); (TS25, RNA in situ); 2 more
- Kdr (kinase insert domain protein receptor): (TS25, RNA in situ); (TS25, RNA in situ) PMID:21905163
- Kit (Kit proto-oncogene receptor tyrosine kinase): (TS25, RNA in situ) PMID:21905163; (TS25, RNA in situ)
- Mbd4 (methyl-CpG binding domain protein 4): (TS25, RNA in situ) PMID:23920106
- Msx1 (msh homeobox 1): (TS25, RNA in situ); (TS25, RNA in situ) PMID:21905163
- Pdgfrb (platelet derived growth factor receptor, beta polypeptide): (TS25, RNA in situ) PMID:21905163; (TS25, RNA in situ)
- Pms2 (PMS1 homolog2, mismatch repair system component): (TS25, RNA in situ) PMID:23920106; (TS28, RNA in situ) PMID:23920106
- Ror1 (receptor tyrosine kinase-like orphan receptor 1): (TS25, RNA in situ)
- Rspo1 (R-spondin 1): (TS25, RNA in situ)
- Rspo2 (R-spondin 2): (TS25, RNA in situ) PMID:21936019; (TS25, RNA in situ)
- Rspo3 (R-spondin 3): (TS25, RNA in situ); (TS25, RNA in situ) PMID:21936019; 1 more
- Rspo4 (R-spondin 4): (TS25, RNA in situ)
- Scmh1 (Scm polycomb group homolog 1): (TS25, RNA in situ); (TS25, RNA in situ) PMID:21905163
- Smug1 (single-strand selective monofunctional uracil DNA glycosylase): (TS25, RNA in situ) PMID:23920106
- Snai2 (snail family zinc finger 2): (TS25, RNA in situ); (TS25, RNA in situ) PMID:21905163
- Srd5a2 (steroid 5 alpha-reductase 2): (TS25, RNA in situ) PMID:21905163; (TS25, RNA in situ)
- Tdg (thymine DNA glycosylase): (TS28, RNA in situ) PMID:23920106; (TS25, RNA in situ) PMID:23920106
- Tet1 (tet methylcytosine dioxygenase 1): (TS25, RNA in situ) PMID:23920106; (TS28, RNA in situ) PMID:23920106
- Tet2 (tet methylcytosine dioxygenase 2): (TS25, RNA in situ) PMID:23920106; (TS28, RNA in situ) PMID:23920106
- Tet3 (tet methylcytosine dioxygenase 3): (TS25, RNA in situ) PMID:23920106
- Wnt11 (WNT family member 11): (TS25, RNA in situ)
- Wnt2 (WNT family member 2): (TS25, RNA in situ)
- Wnt2b (wingless-type MMTV integration siteWNT): (TS25, RNA in situ)
- Wnt3a (WNT family member 3A): (TS25, RNA in situ)
- Wnt5b (WNT family member 5B): (TS25, RNA in situ)
- Wnt9a (WNT family member 9A): (TS25, RNA in situ)
- Wt1 (WT1 transcription factor): (TS25, RNA in situ) PMID:21905163; (TS25, RNA in situ)

Structure: mesenchymal pad of pelvic urethra of male
The mesenchymal pad of pelvic urethra of male (TS:24-TS:27). Three distinct clusters of condensed mesenchyme, centred on the midline of the pelvic urethra develop in the mesenchymal layer of the pelvic urethra of male and can be seen from TS:24 to birth (TS:27). Subdivided into anterior mesenchymal pad of pelvic urethra, dorsal mesenchymal pad of pelvic urethra and ventral mesenchymal pad of pelvic urethra of male. The mesenchymal pads are located where the prostate buds develop in males and are thought to play a role in prostate differentiation. Female mesenchymal pads are smaller and more elongated than those in the male. The pads are visible in haematoxylin and eosin stained tissue and are marked by certain genes; all 3 pads are marked at E17 by Fgf10 mRNA (also present in non-mesenchymal pad mesenchyme) and Scmh1 mRNA specifically marks the ventral mesenchyma pad of pelvic urethra of male/female.
Identifier: EMAPA:32280
Parent terms: part of mesenchymal layer of pelvic urethra of male
Child terms with annotated genes: anterior mesenchymal pad of male (2); dorsal mesenchymal pad of male (1); ventral mesenchymal pad of male (6)
